Argyrophilic grain disease
Homo sapiens, DisGeNET, all sources

UMLS: C0338460
Class: Disease or Syndrome

Score below 0.1, mostly text-mined (18):
- MAPT (microtubule associated protein tau)
- APOE (apolipoprotein E)
- PSEN1 (presenilin 1)
- TARDBP (TAR DNA binding protein)
- A2M (alpha-2-macroglobulin)
- APP (amyloid beta precursor protein)
- FUS (FUS DNA/RNA binding protein)
- LDLR (low density lipoprotein receptor)
- MSMB (microseminoprotein beta)
- PSPN (persephin)
- PSPH (phosphoserine phosphatase)
- REG1A (regenerating family member 1 alpha)
- SNCA (synuclein alpha)
- STXBP3 (syntaxin binding protein 3)
- UBB (ubiquitin B)
- RIDA (reactive intermediate imine deaminase A)
- BPIFA2 (BPI fold containing family A member 2)
- STH (saitohin)
